ZNF771 (zinc finger protein 771)
Homo sapiens, DoRothEA, low-confidence levels D and E

Confidence scale: A (highest, curated) to E (lowest, predicted from motifs or co-expression)

Confidence E, positive mode of regulation (403):
ABCD1, ABHD8, ACOT8, ACTL10, ADAT3, ADCY5, ADI1, ADISSP, ADK, ADRA2C, AIP, AJM1, AKT1S1, ALKBH7, ANKRD34A, ANKRD35, ANKS1A, ANTKMT, AP1M1, ARHGEF25, ARL2, ASB2, ATG4D, ATG9A, ATP5F1D,
ATP6V1F, AURKAIP1, BABAM1, BACH1, BCAT2, BCL7C, BLOC1S4, BORCS6, BRD3OS, BTBD2, BTBD6, C11orf68, C12orf57, C15orf61, C18orf32, C19orf25, C19orf53, C1orf122, C1orf56, C1QTNF4, C22orf39, C8orf82, CACFD1, CACTIN, CAMK1,
CAND2, CAPZA1, CBX7, CCDC102A, CCDC106, CCDC107, CCDC124, CCDC85B, CCDC92, CCND3, CCNQ, CD320, CD81, CDIPT, CDK2AP2, CENPB, CHCHD10, CHST12, CHST7, CISD3, CKB, CLIP3, CLPP, CLTA, COMTD1,
COPRS, COPS9, CORO6, CST3, CTF1, CTU1, CTXN1, CUEDC2, CUTA, DBNDD2, DCXR, DDA1, DDRGK1, DEXI, DMAC2, DMWD, DNAAF8, DOHH, DPM3, ECI1, ECSIT, ELOB, EMC6, ENDOG, ENTREP3,
EPN1, EVA1B, EVI5L, FAM174C, FAM50B, FAM53A, FAM89B, FBXL15, FGF22, FIS1, FIZ1, FKBP2, FKRP, FMC1, FTH1, FXR2, FXYD6, GADD45GIP1, GAS2L1, GCAT, GCDH, GFER, GIPC1, GPR137, GRIK5,
GTPBP6, H2AX, HACD1, HAGH, HAND2, HAX1, HDHD5, HEXD, HGH1, HMG20B, HSD11B1L, HSD17B10, HSPB1, HSPBP1, IFT22, IL17RC, INTS15, IPMK, IRF2BP1, ITPK1, IZUMO4, JOSD2, JTB, KCNH2, KCNIP3,
KGD4, KIAA2013, KIFC2, KLF15, KLHL26, KLHL42, KRT13, LAGE3, LAMTOR1, LENG1, LIMS2, LRFN3, LRP3, LRRC8B, LSM10, LZTS3, MAF1, MANBAL, MAP2K2, MAP3K10, MAP6, MAP7D1, MARK4, MAZ, MBD3,
MBLAC1, MCAT, MCOLN1, MCRIP2, MESP1, METRN, METTL26, MFAP3, MIEN1, MLLT1, MLYCD, MOB2, MOSPD3, MPG, MPP2, MPST, MRPL10, MRPL23, MRPL28, MRPL34, MRPL4, MRPL41, MRPL43, MRPL57, MRPS2,
MRPS21, MRPS26, MRPS34, MTLN, MYL9, NAA38, NACAD, NAXE, NCBP2AS2, NDUFAF3, NDUFAF8, NDUFS8, NECAB3, NFKBIB, NGRN, NICOL1, NME3, NME4, NOSIP, NPDC1, NPR2, NR1H2, NR2F6, NRL, NT5C3B,
NUDT16L1, NYAP1, OBSL1, ORAI3, OSCP1, PARD6A, PAXX, PCYT2, PDXP, PDZRN4, PELI3, PFKM, PGM5, PHYHD1, PIAS4, PIN1, PIP5K1C, PKD1, PLEKHF1, PLPP7, PMM1, PNMT, PNPLA2, POLR2I, POMGNT2,
PPP1R12C, PPP1R14A, PPP1R16A, PPP1R3F, PRDM11, PRR7, PSD, PSMC5, PTBP3, PTDSS2, PTMS, PUSL1, PXMP2, R3HCC1, RAB11FIP3, RANGRF, RBM38, RCC1L, REX1BD, RNASEH2C, ROM1, RPL13, RPP25L, RPS19BP1, RRAS,
RTL5, RTL8A, RTL8C, RTN2, SAC3D1, SAT2, SCAF1, SCARF2, SCMH1, SCYL1, SDF4, SDHAF1, SELENOH, SELENOW, SENP3, SERP2, SGF29, SHISA4, SIGMAR1, SIX5, SLC25A38, SLC25A42, SLC2A8, SLC33A2, SLC35E4,
SLC39A3, SLC45A1, SLC8A2, SLX9, SMARCD2, SMIM10L1, SNAPC2, SOD3, SPEG, SPHK2, SPOUT1, SPSB3, SSNA1, ST3GAL3, ST6GALNAC6, STUB1, SYDE1, TAF6L, TCEAL1, TEX264, TGFB1I1, TGFBR3L, THAP11, THAP7, THAP8,
TMA7, TMEM120A, TMEM129, TMEM150A, TMEM160, TMEM161A, TMEM198, TMEM200B, TMEM203, TMEM223, TMEM240, TMUB1, TNFSF12, TNRC18, TNS1, TOLLIP, TP53I13, TPGS1, TPRN, TRADD, TRAPPC5, TRIM28, TRIR, TRMT112, TRMT61A,
TRNP1, TSC22D4, TSPAN18, TSR3, TST, TTC38, TTLL11, TTLL12, TUSC1, TUSC2, UBE2M, UBE2S, UBL4A, UBL7, UCK1, UCN, UGCG, UQCC3, UQCR11, WDR13, WDR24, WDR83OS, WFS1, WNT6, XKR8,
YDJC, YIPF3, ZBTB45, ZBTB7A, ZDHHC13, ZFP41, ZFPM1, ZFTRAF1, ZNF219, ZNF32, ZNF358, ZNF414, ZNF428, ZNF444, ZNF503, ZNF524, ZNF579, ZNF580, ZNF653, ZNF688, ZNF703, ZNF747, ZNF768, ZNF775, ZNF787,
ZNF853, ZNF865, ZNHIT2
